# PPARD 21283829 CHIPSEQ MYOFIBROBLAST HUMAN

Organism: Homo sapiens
Source: ChEA3, literature ChIP-seq library
Content: genes bound by the factor in one published ChIP-seq study

Putative targets (3152):
SHC1 TCFL5 LEKR1 CEBPD ZSCAN9 MIR612 PEDS1 PKIA UBR4 KCTD8 RYK MBD5 CCDC59 MXI1 UBE2G1 MRPL19 STEAP2 MRPL1 ADCK2 MIR1249 ATP6V1G3 CDK2AP1 TG RPL11 TFAP2D
ACSL5 MIR2113 KLF10 KRTAP15-1 ROBO4 ARTN RRAS2 AMN C2CD3 TPD52L2 CDV3 TXNDC2 GLI4 MTMR3 TCF4 EFCAB9 MICAL2 CXCL17 TNFRSF6B LHFPL2 GNAI2 CUL2 ULK2 ZNF615 COQ10A
RASA3 HAS2-AS1 KDM6B HINT3 GTF2E2 MEAK7 VKORC1 COL20A1 SETD3 ADGRB3 CHRAC1 NUDT16L1 NUP50 ORAI2 NRROS RBKS ANXA11 OR6C3 NEXN SSR2 CASK SIAH2 TIAM2 EIF2B3 ENO1
DHX40P1 SH3BP5 LINC03122 ADA CNTRL AQP7 ZFHX4 VTI1A AFF3 SYNPO CA8 LINC00173 CHD9 KCNMB2 CHST3 ANKRD33B ATP5MGL HMGB4 SETD7 ASCL1 GDNF SFT2D3 OXCT1 ALDOA DUSP26
PRKAG2 ZFP64 SPRED1 TTC12 VSIG10 PTX3 XTBD1 DYNC1I2 FAM169BP ELOVL7 EIF5A2 EPB41 NRP2 S100A2 PPP1R16B RPAIN ZGPAT ST14 TRIP10 MIR92B PRCC NMBR POM121L12 DPY19L2P4 TMEM222
TANC1 IER5L MIR2054 SLC15A2 PIAS4 POPDC1 GLI2 LONRF2 RAD17 MARCKS AGR3 SAMD12 EED AIF1L TRIM8 SIRT5 TSPAN31 GLYAT ETFDH ZNF385A ALDH1A3 MIR29B1 SCRG1 TAL1 RABGAP1L
USP3 SAMHD1 ARL4D MECOM XYLT1 TMOD1 RDH5 PACS2 PLOD1 MOB3B AGFG2 MYL7 RPS21 ADAMTS2 CCDC34 DLG5 AHNAK CCL24 ARHGEF28 CD33 HKDC1 PLAC9 DNMBP-AS1 CCDC148 KLF3
PRNP DCTPP1 ZNF367 ACSL3 ASGR2 NCAPH BMPR1B AHR TPX2 OXTR FXN GPR63 DBT POFUT1 CD7 MIR593 VAC14 PI4KB NR2F1-AS1 SLC16A3 GJB7 ATF7IP2 ARL3 SMURF1 IRS1
TFAMP1 H4C5 ELOB TULP4 USP47 CALM2 RPS10P7 NPY2R KANK1 SLC24A2 MAN1A1 FIG4 NBEAL2 IRAK1BP1 HS1BP3 GUCY1A1 SLC19A1 SLC17A5 MIR550A2 GLI3 SPRYD3 FAM171A1 SLC67A2 RND3 SNRNP25
ITPR1 RAB3IL1 MIR548A3 TAGAP TIMM22 RBM17 DCT TAMALIN ATP9A KBTBD7 TOR1B MYC PRR15 PPP1R21 SNORA33 ATP6V0A1 CPNE5 YJEFN3 PAX3 ARHGAP22 LEPR ZNF827 SSB PSCA CDT1
TADA2A S100A6 SMOX SLITRK1 SCGB1A1 BTBD9 CSF3R COL5A1 KBTBD12 BMF SPTBN2 CHORDC1 HCAR2 EEFSEC DNAH11 BLTP1 CCDC154 KIFC3 ZNF703 MAP3K7 MYO10 NRG1 LARGE1 DCX BAZ2A
SH2D4B WBP4 DCP1A GRIK1-AS1 AK3 NFX1 CCDC71L GLCE MIR1288 FAM234A GGA3 RXRA SIRPA TGM6 NFIL3 CHMP4B ZNF33B TRIM7 MED7 PSMG3 HYCC2 SELENOT B3GLCT GSE1 PTBP2
METRNL PIP5K1P1 SNU13 SNX16 BCAS1 HPYR1 LLGL2 NICN1 HNF4G SFRP2 ZBTB20 SERBP1 ADI1 SLC25A28 CFAP52 FCSK MUSK FGGY BASP1-AS1 GPR158 PLN IFT81 ACAT1 SNORA84 JARID2
ELN FCHO2 MAP7D1 HLX RBM43 PPP2R2B MAP1LC3B HNRNPL PGAM1 CDC23 RCC2 SKI MIR708 DGKD ANKRD36 MAP2K5 MUC21 RPS27L CTNNA3 CLGN PDE4D SCNN1A SNX11 CCDC117 PEX11A
STAG3 COX4I1 SLC35D2 MSC USP14 SLC2A1 TSHZ2 MIR1297 LDLRAD3 ZNF331 TLE3 SFXN1 TOR2A ZNF778 KIF3C CUEDC1 CDH7 ARFGEF2 NFATC2 SRCIN1 NUP214 SLC12A8 TMEM51 GNAL SLC38A4
EPAS1 NKAP PLEKHA2 BSCL2 PRPF31 CTDSP2 SLC25A22 NDFIP1 MRPL12 ADGRB2 SLC31A1 GOT2 NANP STXBP1 KAT6B ADAMTSL5 TTC32 DDI2 ZDHHC1 EIF3D CSNK1G3 TMEM126B HAX1 ABCB11 GFUS
GALT SNORA47 SLITRK5 NELL1 MTA1 STT3A STAU1 DGCR8 LRRN1 ATP6V1F SYVN1 XIRP2 HDGF TBPL1 POLR3F RGS10 NPLOC4 VMP1 NT5C2 SH2D3C PFKFB3 RARA SLC9B2 DDO CDH10
CPA2 IER3IP1 NR4A2 SACK1A ST8SIA6 ZC3H12C CD52 DPY19L4 GAPVD1 FUT9 RNF141 SPATA6 SPTY2D1 SNX30 B3GALT2 MAGEB2 NKAIN2 DLGAP1-AS1 RPA4 GPC6 LOXL2 STAU2 HSD17B12 RMRP JUP
RMDN1 SERPINF1 PTEN WDR7 MMD CCL2 TBC1D22A ST6GAL2 SMARCD3 HPR NEK6 PRKD1 NOL6 ZMAT4 ATP23 ATF7IP TMEM121 ROPN1L NUFIP1 TP53AIP1 EIF2AK2 GRINA PDIA4 TNFRSF21 SAMD7
LTA4H AUH UGCG PABPC4L ATP2B2 RCAN1 AP3B1 ETV1 ZDHHC14 LRRC70 CCDC107 RALBP1 SEMA3C STT3B VPS37B VGLL3 MIR603 BCL2 NXN PKDCC CIB2 AGAP1 FARP1 PARM1 ZCCHC7
MAP2K6 LINC00158 NECAP2 TAF5 TNFRSF12A CGREF1 AGTPBP1 SDAD1 ATG7 ARHGDIA MYO18A SEMA3D NRG3 RTEL1 PNRC1 DLX5 NPHP4 TSPAN8 KAT14 TMED2 MUC13 ZC3H14 DCAF7 CDH9 NEGR1
SNORD50B EEF1AKMT2 DPH5 SHISA4 MELK GALNT13 CSMD3 RAB35 MIR569 FBXW7 ENO3 NPAS2 DACT1 RAPSN CFI ATP5F1D PNMA3 RNF144A LYPD6B OPA1 RPS16 EIF3B ALG10 WDR81 RAB33A
SERPINE3 ZBTB10 TBX15 DDX1 LXN NEDD4L AGBL2 GEMIN6 TRH SCAI EML1 MBTD1 EPHA3 TMEM272 TNS3 RPL21P44 BANP FBXL19-AS1 CCDC62 TSC22D2 PNPLA8 ZDHHC19 RAI1 E4F1 STS
SPNS3 SLC66A2 MRM1 PYDC2 PLAA MAGEF1 EXOSC9 TP53BP2 NEUROD2 RBSN SLC18A2 SCAMP1 KCTD7 CDHR3 SLC25A52 PRKCI KIT COL6A2 ORAI1 GCLC MIRLET7B STMN2 CDK15 DUS3L ASCC3
NUP153 CTNND2 LIPJ PKN2 NEAT1 DNM1L SLC16A14 SP9 FAM50B OR5AS1 FRYL PTAFR MLANA POU2AF1 KCTD20 SLC29A3 GNL3 ORM1 SNORA59A PRMT6 OR7E5P CBX6 PREP CLDND1 CDK8
TNFRSF19 ADAM12 CHEK2 YWHAG LNP1 TUSC1 AHCYL1 ZNF862 COL4A2 IMPDH1 MSMB NFIC IER5 MCOLN2 FRMD4A PCBD2 SLC20A1 HHIPL2 FANCC SLC12A9 SMAD3 EEA1 DNAJC10 LRRC7 LIMS1
NECTIN1 SLC25A3P1 MFN2 ELAC2 LMNA TOMM20 MIR1976 SOCS7 USP15 OTULINL NAA20 MCCC2 RRP1B SLCO5A1 EXO5 GRXCR1 METTL21A PTBP1 CELSR1 CELA3B MIR1208 HERC1 TMEM170B MAP3K14 EPB41L1
LRFN5 CCDC12 KPNA5 ACO1 TM2D1 NXNL2 PSMB2 SMCR5 SLK MESP2 GSAP KCNC4 DCN NCLN LAPTM4B GPR171 PRDM2 ZNHIT1 GNAT3 GLUL DACH1 BCL2L13 PDE4DIP CD8B MB
CLEC16A TTL IMPA2 S1PR1 HPS6 SYT10 SLC40A1 CMKLR1 SLC26A7 DNAJA3 IGF2BP3 TACC2 DTWD1 ZC3HAV1L STK32A GMDS AZIN2 CBFB CCP110 CSMD1 H4C2 SLCO3A1 TRA2B ZBTB38 WNT11
NACC2 POT1 MIR198 CSTF2T CCDC14 ZNF287 SFMBT2 ENOX1 ERBB4 RPUSD4 FLNB ID1 TRIM32 PSMB6 ABR MMP11 PGC ZMIZ1 ARPP21 NAA30 NPTX2 IL10RB INF2 CYTH4 DBI
SCARNA27 PHKB PSAT1 XPNPEP1 ARL5B CXXC1 MIR221 SPTBN4 ABHD4 PID1 SYT2 TKTL1 GAA SALL4 CRLS1 CACNA1B PTGES ADM NTM GPAT4 LASP1 PHLDA1 GCG PRORP LY6K
MIR7-2 ADGRG1 BIN2 LPCAT1 MESP1 EXO1 MCRIP2 ADGRF1 SNRNP27 ROBO2 LIMD1 RIPOR2 KDM1B CDK1 ABRAXAS2 STK11 PRKCA HSPA12B ACKR3 ITSN1 ERRFI1 DAPK1 TAFA2 TOP3B SNORA11B
MIR1231 FAF2 S100A9 LIMD2 PTP4A2 VAV2 CASP7 ABHD17C ASB3 SEC24B MAP3K21 SCARNA17 TBC1D31 CELF4 ENPP1 RHBDL3 HABP4 RAC3 POC5 TCF21 CSKMT SLC27A3 MIR1204 EPHB3 JAK1
CA6 POP1 OSBPL6 FMNL2 QSER1 KSR2 TMEM135 MRPL22 L1TD1 MED27 MYO9B ETS1 HSF2 ADRA1A BACH2 WT1 CTNNB1 OR5P2 ZBTB2 NTAQ1 ASF1A COL27A1 DNAJB4 ARL6 TINAG
SSBP3 MIR548F4 TSPO GCN1 NIPAL1 ZNF668 SCG2 SLC35E1 ITGA2 SOBP STX5 CDK9 PRRG1 CAPZA1 IMPG1 H1-10 SHC4 PLCB4 HOXC6 CHMP7 ENTREP3 SLC41A1 SNORA55 B3GNT7 RNF2
GHITM RNASEH1 RPL23AP32 ABCB5 MRPL41 PPM1D NDUFC2 KLHL36 SEC31A BMS1 AACS OR11A1 PMVK UBE2W MIR133A2 RNU5E-1 MIR548I4 HNRNPM SLC44A1 FAAH HSDL2 N4BP2 ALKBH5 PAOX POGZ
DOT1L MBL2 MIR556 PPIF IGFBP7 LRRTM1 RPL5 IL6ST MMACHC SVIL SELENOK ISCA1P1 APOL3 MIR1246 PAX5 RBM15B TRAPPC5 FMN2 ESRRA NACA CLDN10 NAV3 RALGAPA2 DAO DNAJB6
RND1 ACAP1 NR3C1 CLDND2 CPA1 MIR661 OTOL1 ARL4C GPR155 ROR2 SVIP TECRL ZNF365 TBK1 TARBP2 ZMIZ2 FAM184A MRPL44 STX17 ERAL1 AKAP12 CYTH3 MYL4 CAPN15 ST7-AS2
FKTN OR1L1 DHX30 CCN1 ARHGAP23 TUT1 HERPUD2 CFAP221 SUN1 MIR548K GAS1 GALNT6 BRDT TMEM14A MBL1P ICE1 PPCDC STK17A LIPE SEC24A SERPIND1 LYRM1 CORO2B COMMD1 PIK3AP1
TENM2 MCTS1 RUSC2 AADAT ZIC1 ZNF706 SVEP1 MAPK8IP1 ALKBH6 DEDD2 ZNF140 HEY2 MIR876 PRKAA1 PTGER3 CHD2 MIR1276 FABP5 CD180 ANKRD6 NUP37 PNPLA1 PRLHR GBE1 TMEM183A
VWC2 SCARF1 RPTN ALG3 KLHL8 GNA15 COL14A1 SRGAP1 PDK4 FKBP8 OPRD1 EHMT1 HSP90AB2P DCUN1D1 EEF2K BDKRB1 EPPK1 FOXN3 LRRC4C BIRC5 SACK1D B4GALT5 DDX10 BCL11A MSL1
SLC13A3 TNNT1 SNORD12 PLEKHG5 SELENOI ATXN3 MIR656 TRIB2 KCTD18 CTNNA1 OPRL1 TDRG1 IHO1 DHX35 CD99L2 RHEBL1 PRKAR1A NPY CYB561D2 POP7 LARP7 FOXK2 SEL1L2 BHLHA9 CLASP1
DNAH12 MRPL21 ZG16 KCNU1 GLP2R AK5 ERBB2 TINAGL1 DIS3L2 TMX3 SCAF8 NDP SERPINF2 PRUNE1 NANOS1 DDX25 RIC8A MTFR1L PRELID3B ANTXRL CNIH3 CDH2 MYH9 ORMDL2 STAC3
TRAF3IP2 ANKRD2 SSR3 OXR1 ACAA2 DNAJB5 WTAP SLC44A3 MIR599 PARD3B EEF2 PEG10 GALNT17 ATAD2 JUND ABL1 IL31 NFIA ACY1 AZIN1 MIR548A1 FUT1 MFSD11 SGO2 RHOB
TMEM270 PCNP AMY1C NHS UBE2V1 BBS5 CHCHD2 FSTL5 CREB1 HIF1A SLC22A16 POU2F3 ECHS1 INTU DLEC1 TGFBI MED18 TMEM123 CAMK2D DENND5B CDK5RAP2 TMEM106A TUT4 CFDP1 SOCS3
PIM3 TJP2 ZRANB3 NPAS4 FARSB SPAG16 MAK16 COQ2 DDB2 ZBTB6 DMRT2 ZNF385B NDST1 TMEM140 RBMS2 MRPL13 THEM5 UST CYB5D2 PIM1 PSMD14 LIPG ELAC1 BBS10 DDOST
ASCL4 POLN KRT82 MIR760 CPA5 AIG1 RTL3 TUBB3 BASP1 UBE2V2 SLC35B4 ADRA2A LINC00161 WDR97 CCNL1 BARHL1 WASHC2C ROBO1 DRD1 PIK3R4 FBXO7 MAP1B BPHL FRMD8 EIF2S2
ZBTB37 CSDC2 IFITM4P FAM86DP BMPER PALB2 GBF1 CXCL12 ABCA13 TCN2 SLC7A14 MEF2C ELFN1 WNT7B GDF15 BOLA3 MRAS RHCG CAPRIN1 IFT22 ORMDL3 ICOS ADGRL4 APP CCN2
MAT2B ACADVL GPRIN2 PHLDB2 PRKN STRA6 WDR41 HES1 KCNJ16 MTIF3 MYO1B IFNAR1 ZNF174 SGK1 RNF168 WWP2 TMEM154 CAB39L YES1 NRK POU3F1 DNAJC4 DRAM1 ATP5PO IL1RAPL1
RPL38 SDCBP2 MYB EVA1B GCNT1 SUSD2 HTR7 MYL9 BLVRA VPS45 PLD1 ACTN4 DTNBP1 PHF5A ZNF337 CHPF2 LDB2 GSDMC SERPINH1 RALYL NOAZFP CRIPTO3 NEURL3 KCNT2 SUMO1P1
GRIP2 CLEC3B CRCP ANP32A MORC1 PRKACG ZSCAN2 SLC39A1 MYLK2 ADARB1 CMTM8 IQCH PAICS SPRED2 FGF8 TEAD4 ANGEL2 MRPL52 NMNAT1 TNFRSF1A ITGA11 WDR11 PIRT SRRT ZFP36L1
LZTS1 CEP250 KIAA1614 MADCAM1 CEPT1 PREX1 TMEM53 COG2 FAM110B GNAI1 RAP1GDS1 RHOD RASEF SH2B3 SLC9A8 PACSIN2 SSBP4 AOAH ZNF804A ZNF717 SAA1 CDC14C SNORA70C ZNF26 KDM4C
THY1 COXFA4 FRAT1 TMEM62 FMN1 GXYLT2 GJA8 UCP2 COMMD2 ZNF835 CRY2 MEIS1 NFYB ZMAT3 RSRC2 ITGA8 ZDHHC17 MIR1469 UCHL1 IQUB CCR4 CD44 EPHA6 ZCCHC8 NCALD
DSTYK KCNK18 KATNAL2 PKN1 FAM110A BCOR STARD13 TBC1D2 GRAMD2B ADGRL1 WDR53 NXT1 CYP2A6 ALDOB PKD1L1 NUTF2 GGCT PTK2B ANGPTL4 ZEB2 TMSB4XP8 ZFP36L2 FIBCD1 AMBP LYZL1
EYA4 PCDH20 ELP2 MYO7B TGFBR2 MIR99B PLOD2 NAV1 ID2 ATP5MC3 GNG12 LYST EIF3K TSLIG3B CAGE1 MORF4 GOT1L1 CROCC ANGPTL2 SLC23A1 PPP6C OR2AT4 DIS3L REEP3 PLIN2
NCEH1 CDCA7 MED14 SUCLG2 TDP1 GLO1 H4C4 NOS1 PHF13 TMEM98 PXN TSPAN15 MIR1252 CALCA NUDT13 TMEM38B PABPC1P2 ZNF521 PCDH9 NRP1 SSBP1 UNC5D ZBTB42 KRT84 ZNF708
SEMA3A CDH4 SORBS3 ENG PRKCE SOHLH2 SLC2A10 TOX GPR87 CNTNAP5 FRY SLC16A7 RCOR1 SEZ6 TBC1D24 B4GALT6 ABHD6 OTOS TBC1D23 ZP4 HEATR5A TSC22D1 MALT1 DDX42 ACTL7B
BIRC3 COL18A1-AS1 ARHGEF10L MPV17L MYOM1 LRRC14B STIM2 CDC7 SEC23A PLPP3 SLC25A26 AFAP1L2 BEST3 MRFAP1L1 WDR5 ZNF683 SMARCD2 PKIB SLC8A1 PTMA BEND5 POU4F1 PART1 SLC25A33 DNAJC1
MPI TUBB6 UBE2T MAB21L2 PRDX4 NPBWR2 ABCA12 ICE2 SNORA28 TBXAS1 SCN9A MACROD1 MIR100 RIT2 GALNT7 MARK1 RPL29 ALDH3A2 NUDT15 MRPS24 CDKN2C PPRC1 RGS3 EARS2 HDGFL1
ZBBX HMOX1 FOXD2 DTX3L CSPG5 DYRK3 HADHB MYO16 GSDMD SLC30A10 IGF2BP1 ANO3 ADGRV1 CDH19 SDK1 PPP1R3A GSG1L RNF222 HTR3D KYNU TSPAN14 FAR1 SNTN SH2B2 SASH1
ARHGAP20 PLS3 STMN3 MPO RTKN2 MCU GTPBP3 PROCR SCN3A TBX2 PCMTD1 NTN4 EZH2 KRT7 LRP11 ANKIB1 CA12 LNPK PET117 CARD10 BDH1 ZNF79 TMTC3 CCL21 AMIGO2
CPO ASB13 PRICKLE1 LAX1 DUSP10 PPP1R26 ZNF354C H2AJ BCL2L14 EIF5AL1 PLEKHA1 KCTD11 PTPRN2 TENT5A SRC BRINP1 TEDDM1 CDKN2B KLHL38 STOML1 FCN1 MIR490 PAFAH1B1 VIT NUBP1
SLC2A9 TVP23A EPHA4 SKINT1L GAB1 CLIP2 TOM1L2 MED15 TNFAIP2 ZZEF1 DYNC2LI1 NEK11 ANP32CP CXXC4 PRR20A DAB2IP RPS6KA3 MRPL35 SNHG4 CAB39 NELFB TM6SF1 CDC123 TIMP4 NFKBIE
SYCP2L RALGDS PRDX2 SPSB1 CROCCP2 TENT5B WASF2 MIAT ARSJ PENK ARMC9 WHRN ZCCHC14 CAPN1 RPTOR PKNOX1 HTR3A CSRP1 ENDOU MBNL2 CFAP144 TENT4A SLC22A5 H3C2 KCNJ2
GPR149 TCF7 DHRS3 OAZ1 DNAH9 GALNT5 NACA4P MBLAC1 GLCCI1 MN1 YWHAZ FIP1L1 ST6GALNAC2 SOWAHC KHDRBS1 MAU2 NAALADL2 RSPO1 MIR339 CMAS ATP6AP1L FAM43A KCNK13 MKI67 NTMT1
BCHE BRAP TNS1 STRADB COL18A1 FOXO3 LRRC56 TAS2R38 ASF1B TSNAXIP1 PIKFYVE GRM7 TMEM71 ERCC4 VCL RNF4 MRC2 FOXE1 MPC1 NSMCE4A TRIM68 MIR548F3 YWHAQ EIF3F NBPF3
DYNC2I2 PATZ1 TCF3 SNX19 SNRPC MANEA CEP41 MRPS11 CFH RHOBTB1 SEC24C UTRN ZCRB1 NEK10 CRABP2 SLC45A4 DNAH14 ENPP6 OSBP RPS26P11 LINC02381 ZSWIM8 CIBAR1 GRID2 SNORA50A
TSEN34 TM9SF4 TANK UNC80 ANKRD9 POU5F1B TRAK1 SLC25A36 CEP120 VIM PUF60 GADL1 ZNF18 ATG14 WEE1 SRSF7 LMOD3 GALNTL6 KCNQ3 ADAM6 LRRN4 RECK SLC10A2 CDK17 HSP90AB1
ZNF438 DGCR6L BCL9L MEOX1 DAP3 BAD NCOR2 HLA-G PVR LBP HMBOX1 CITED2 ETAA1 IGFBP4 SLC4A4 POFUT2 NLGN1 APOH CLK2 TUBB MIR184 TXNDC15 PNPLA6 BPI TRIM55
HS6ST1 FAM9B ASB6 TRIM47 YIPF6 ACP3 CD248 BAIAP2L1 SH2D4A RRP15 ATPSCKMT CLIC4 PHEX ZNF444 NAB1 ZNF383 DYDC2 SH3GL2 LPIN1 UQCRC2 NTF3 CAV2 NUDT9P1 NDUFV2 KLF6
ATXN7L2 MIR1203 TCEA2 GALNT18 ADSS1 FHIT RERE AIFM3 IRF9 ENTR1 CRADD LETMD1 CCDC54 THBS4 PPARG CBX7 ZNF655 G6PD FURIN LINC00052 PTDSS2 SORL1 FLRT2 PPP5C SV2B
TMEM44 RPLP0 STXBP2 PTP4A3 BNIP1 TMEM40 GJA1 PLEKHA8 EDEM1 B3GALNT1 PCNT RHPN1 PGPEP1L YY1 ZNF354A PIP4K2A SREK1 CANT1 EFR3B FOSL2 MRPL33 ADAM22 FBXO31 PCBP1 PCDH18
IGFBP3 ANTXR1 TBL1XR1 SORBS2 ARIH2 NFAT5 SNUPN MARK2 HNRNPH1 MIR548D2 CCDC85C ADAMTS4 INPP5F KCNH2 CTDP1 TCF15 SLPI SORCS1 CDCP1 CHEK1 PMF1 DNAJC11 RPSAP52 RPS3A ALLC
MRPS2 CKAP4 SLC25A10 DDX27 ITGAV ZC3H15 CTAGE1 IFT122 ACVR1 PSMD2 TGIF2 JUN VGLL4 SPIDR BTBD19 ECT2L DTWD2 ACADM DUSP5 TSPAN4 DYM BPNT2 INTS10 ADGRF3 IL20RB
HOXD10 PCDH7 ATP6V0D1 FBLN1 NEFM RPL15 TACR3 RAD51C MRFAP1 TMEM181 CBX5 GALC FOXK1 CAP2 FIGLA HSD17B14 RTL6 ZNF609 TLR7 LRRK2 CCNC ZCCHC4 SCARNA5 IFRD1 INSM2
SCARNA8 EFEMP1 CLVS1 INPP5A GPAA1 NBAS RFPL4B RANBP3L YTHDF3 LRRC8A DDI1 SPTLC1 XPO7 QRICH1 UBC ATP8B2 GNB1L SAMD3 THRAP3 ITPA BDNF SLFN13 ABCC6 TBCC KYAT3
GTF3C5 LRRC10 SP1 TBX3 NOL12 BEGAIN FOXG1 PLXDC2 GABARAPL2 FHIP2A ACTR3BP2 MFGE8 CNTN5 ISL2 BCAS4 IGLON5 PDE9A NPFFR2 CD247 KATNIP FGF22 CWC22 RAD51AP2 PTH2R SLC38A2
RNF111 LMTK3 RBMS1 SIGLEC5 RBBP6 TET3 KIF13A CEP112 MCM6 LRATD1 ROCK1 AMOTL2 NR2F1 TMEM212 TMCO5A BICRA PKP4 ISL1 NEUROD1 MELTF VPS37D CHKB RNPEPL1 HSPBAP1 TMEM70
NDE1 TMEM79 GET3 CYP2R1 CNTN6 AGK RAB19 COL9A2 HAND2 ZCCHC3 MAP2 PCED1B UNC13B RGS2 DDX59 CTSB SH3BP4 ATP10A HRH1 MIR563 SLC25A4 COPS6 TMEM213 GGCX HIP1R
TBCE EDIL3 TFAP4 GNPDA2 MCTP2 DMBT1 TCF25 SERPINE1 DUSP23 ADRA1D FAM114A2 ATP8B1 DIRAS2 MIR1537 NECTIN3 MAL2 TRIM37 HCCS DKK2 NKX2-2 BCAN CASP2 IL12A PARP12 PAPPA
RNF10 TRIL LINC01512 XRCC3 CYB561D1 IRS2 BCAR1 DNAJC12 DCAF5 NR1H3 ZHX1 LINC00051 PTPN1 FAR2 H2BC17 SMC4 OSTN SYT1 ELOVL4 MYL10 TRIO USP20 CNKSR3 RHOF TWIST2
VCAM1 SI OR7E156P SETD1B IFIT2 TGM2 PCDHB1 TTTY23 SLC15A3 CFTR HMOX2 BANF2 METTL15 WNT4 SPESP1 KLC2 LHFPL6 ITPRIPL1 PEX19 EFHD1 SLC43A3 AMMECR1 NADSYN1 UXT MIR663A
PALM2AKAP2 CD276 CAPZB SAMD5 ADO CLMP IRGC YBX2 CARHSP1 EFR3A GMPPA BLZF1 APOL6 SLC39A13 DYNLT1 BICD1 RRN3P3 IMP3 PGS1 LBH CCDC83 SACK1B IK ZHX2 TUB
ITPR3 BCR TOR1AIP2 CARTPT LPCAT3 KCNQ2 ARHGAP29 BHLHE40 UBE2D4 GPR107 IFFO2 PRRC2B WDR1 SAMSN1 IRF4 SPECC1 KLF12 FZD1 MIR1205 ZBED5 NDUFA8 YEATS2 TGS1 GALNT4 ADGRL3
GEMIN8P4 GNG7 CTNNBL1 RUNX1 SLC39A7 CYP26B1 MAPKAPK5 CD109 POSTN SLC7A11 NEO1 ID4 APOL5 ALKBH1 ST18 CAPN2 TOMM7 GPM6A GC GARIN6 FIS1 GPATCH2 CYP1A1 RAPGEF5 AQP7P1
SMAD7 IFI27L2 CDKN1A ST6GALNAC6 WNT6 RAPGEF2 C2CD5 DEGS2 CERS6 IGLL1 NEURL1 TXNRD1 OPCML NOCT TBC1D9 SEPSECS CCDC28A PITRM1 MALAT1 FGFR2 SMARCA2 CAPN10 KCNK2 POU2F2 HNF1B
FAM3A ZYG11A HDX TLE4 SPOCD1 TALDO1 BAHD1 VIPR2 SAT2 RRN3 RIPK1 TC2N TFAP2C H2BC15 MINPP1 GTF2I RIOK2 PPFIA2 CLXN RAB11A EMG1 PMM2 ADH5 MIR1973 PHB1
TEKT5 MEOX2 MIR1178 SOCS6 KCNIP4-IT1 SPR MIR1293 DMRTA2 HCCAT5 RPS20 SPATA31D5P NR4A3 CENPB SLC25A18 BPNT1 NFYA PRKCQ DCLK2 BCL6 ASAP1 INTS1 RBM33 DLGAP4 PAPOLG YIPF1
EFNB2 ATOH1 TAF13 B3GNT5 MACROD2 SARDH TMEM200A RTN1 FARSA DROSHA CNTNAP2 MTPAP GIT2 CFAP70 KY COPS8 DPM1 PHLPP2 SCNM1 ADGRL2 LRATD2 SYT4 GJD3 LIN28A GNG2
PRDM11 AMOTL1 HES5 DSEL FBXL7 CLCN6 CELF6 SIAH1 GLIS3 FAM181B RIPOR3 CREBBP ZDHHC4 CYTL1 MED30 SEC23IP HMGXB3 OXSR1 PLXNA2 CAPRIN2 KIAA1958 ZNF695 HHEX MLLT3 COIL
OSTF1 VWA5A KCNAB2 SRSF6 MBD2 CCNH TEK HSF4 MYADML DOCK11 DENND3 DPYD PPP1R15B GFRA1 ZSWIM2 ST3GAL4 KCTD6 ZIC3 LHX2 MEGF9 VESTAR EPRS1 BCCIP CIAO3 MIR204
TMEM164 LAS1L H2BC4 TMEM26 TPCN1 LSG1 LRGUK ARHGAP1 ZNF697 ATP4A CNTLN OIT3 MIR22 YTHDF1 SLC37A3 LINC03147 KMT5B PERP MGMT PHF2 ZC4H2 MIR383 IRX1 TFEC ALDH18A1
KLF11 RPS2P32 CIAO1 ITGB2 CRYBB1 SLC25A51P1 SEC11A PTPRG GALM WBP2 GPR176 SEMA7A REPIN1 SCARB1 MRPL15 ORC5 MAPK1 RPN1 KCNMA1 CALY FOXL1 PARP6 RAC1 HES3 C18orf63
LTBP3 SOX11 PTPN2 P3H2 TPRG1 HSF2BP ANXA1 RAD52 EFNA5 HMGCR PPDPF DIO1 SLC4A3 GABRA5 SLC75A1 MYOM2 SLC10A3 INVS NKAIN1 BET1 RANBP1 CEP162 WRAP53 PTCH1 FASTKD3
ANKS1A DBX2 PLD2 PMP22 SMTN DUSP14 MED22 PRDM5 FN3KRP EP400P1 HTR1B PSD3 HPSE2 RARRES1 NCAPG ZNF217 SREBF1 AGPAT5 TRIB1 PIN1P1 CCR8 PRKACB DRAP1 KIF1B ZNF32
ZNF235 GUCY2F NWD2 SH3PXD2B ELOVL3 POLE4 MIR21 SSC4D SPOCK3 NR4A1 ABCB8 CRIPAK FNBP1 SAXO2 FGF14 MSI2 SCAF1 DCAKD LRIG3 RPL13AP17 PDCD6IP AUTS2 PAM RNASEH2C MICB
CBR3 ANTKMT TKFC THADA NCOA5 OGFRL1 CSPG4 FZD2 ASB7 NUDT5 ADAM2 AQP3 PGF UNK GJA5 UQCRHL TP53INP1 CADM2 WNT10B SAXO6 BAIAP2 RFX8 MAGEA4 RAI2 PPM1B
PDZRN4 LDHAL6B HS3ST2 B2M LDLRAD2 PCBP3 UBE2E3 TMEM134 MIRLET7A1 ABCD2 PLPP7 ZNF639 SIM1 TTC7A RWDD4 HSD17B6 FLT3LG P4HA2 COL6A1 TIMCC SEC22A AKAP9 ZFP90 GLIS2 RAB3B
EVX1 H4C6 HCN3 OAT STEAP3 BICDL3P MIR663B RP1L1 KRT18 H4C3 MTSS1 TRIP11 NFIB AGER CACNA2D2 CLPTM1L LSM10 MINDY2 SNHG11 E2F2 SLC14A2 PRDX1 TNFSF15 ABHD5 PLXNA1
GUSBP4 FNDC3B BNC2 HOXC11 TPRA1 ADAM7 MTNR1B PPP1R3C PRF1 TCERG1L UAP1L1 SP6 QPCT PCOLCE LSM5 DNAJC25 STK32B DYSF MYADM TAOK3 TSEN2 CXCR4 ADCYAP1 PKD1L3 RWDD3
PDLIM1 GMCL1 MAPK10 CWH43 AKR1D1 TEX47 COX4I2 CEP350 IFIH1 CARD8 SRP9 CALHM2 MIR101-1 MAML2 TTN FBF1 WDR86 PRPF39 ATF2 DMRTA1 PRMT7 ELL GSTP1 ZNF407 HYKK
CENPW HSD11B1L CREB3L1 PHF20 FOXF1 UBE2Q2 FGD6 NAGS INHBA SH3RF1 BRINP3 MRPS6 TNRC6A WDFY4 CCDC18 HS6ST3 IMPACT WFDC6 SLITRK3 MIR26A2 GALR2 DIAPH1 GALNTL5 CDH18 PSEN1
GPR78 CCDC63 TDRD9 MBP ENY2 MIR193B EBF3 SIRPB2 SLC38A1 FAM53B CCDC43 SNTG1 CHST1 PIK3IP1 KCNH8 BCAT1 NFATC3 PDE2A CDH12 NR5A2 IL37 SLC10A6 KLHL42 RARB SPATA19
PLXDC1 FAM13A ADIPOQ NPS CEP55 SLC8A2 LRRC40 SLC35G2 EXOC6 SPAG17 PPP4R4 DNMT3B SEC14L1 NOL9 ARID1B SLC4A5 GPC1 GNG10 RABGGTA SQSTM1 LRRC61 ITGA4 LEO1 TOB2 NDC1
CREBL2 ARFGAP1 USP24 ALKBH8 RDH14 LANCL1 PGRMC2 H2AC1 FTL FUNDC2P2 SCAPER TBC1D8 UNC45B POU3F3 MIR365A H4C16 DGKB ECI2 PDGFRA NCDN GUSBP1 GABRA2 PNPLA7 PMAIP1 FTH1
KIFBP AP2A1 RNF24 LIN7A DRC3 ZNF527 ASB1 TOP1 TGFB3 DCAF12L1 PRIMA1 NECAP1 HECTD1 GOLGA7 GLIPR2 LRRC31 DAOA ADAMTS20 TLR5 OASL NKX6-2 BUB3 RNLS RRAGA DHX37
CPXM1 NIBAN2 MAF1 CHRM2 ZMAT2 FRG1 MRPS16 AGO2 GNB5 ANKRD29 MEF2A TAFAZZIN PTPRT QRSL1 SKAP2 GRHL3 PTPRM H4C8 IFT54 RHEB MIR1272 MATN2 MRPL34 LTBR STC2
RNF14 SEC22B SLC16A11 INPP5K HNMT CDC42EP1 RAD23B ELP3 SLC23A3 TUBD1 ZNF839 ITM2C SLC45A1 AKAP10 MIR2110 PIPSL POU5F2 BOK LRRC36 UGT1A8 SNORD104 ARRDC4 CPT2 PDE8A AKAP8L
WAPL PAX6 ZNF707 PLEKHA7 BIRC7 HNRNPA3P1 RAPH1 CCNYL1 COLEC11 TMEM14EP ARL4A SPRY3 NR1H2 CHCHD5 KCNS3 USP42 NUDT9 MEIS2 ZNF277 RLF PLXND1 PDCD6 SRSF3 ANO10 EIF3A
LAMA4 COL9A3 LRRCC1 COPG2 BPTF RGS21 KCND3 FBXW2 LATS2 FBXL19 SELENON USP30 GABPA ZNF511 AKAP7 SNORA17A PIK3CG IL13 NF1 SLC39A11 MIR1207 MYO6 CRB2 TPO THSD7A
EPB41L3 ID3 CARMIL1 NFKBIZ NFKB2 TNFSF4 REG4 FGFR1 PIAS1 CYP17A1 ANO6 FBXO11 MIER2 UBXN7 KLF4 CAMTA1 GDPD5 PGBD3 UACA ANKRD7 RYR3 SOSTDC1 UNC13C FOSL1 DNAAF5
NEK2 ATP6V1H BCL2A1 CTSL3P CNN1 KCNA4 RPL22L1 HSD17B4 RPS13 MIR452 VEZT UPK2 AQP9 RBPMS CEP76 SKIL ZCCHC24 BABAM2 NAA38 FOXA1 MOB3C PDLIM4 PPM1K ANXA2 MPHOSPH9
APOA1 SCAND1 SLIT1 REPS2 SUFU MATN1 SCARNA2 ANKRD50 MYOM3 WDFY2 ACTG1 SCP2 ETV6 BCAT2 PLEKHB1 MIR153-1 CCDC162P PARN ZBTB34 PCNA RAB11FIP5 TANC2 MCF2L2 LAT ZNF250
FILIP1 ZNF789 MIR193A TGIF1 SALL1 RSPO3 KLHDC9 DGKH ZEB1 MTUS1 FEZ1 ZSCAN20 PMCHL1 ANKRD10 AADACL4 WDR3 GFRA4 SLC6A3 TPI1P2 GPR180 EXOSC2 E2F8 LRRTM3 MFSD1 CLU
WDR48 ASS1 AKIRIN2 LANCL2 HPD MRPL14 SNX9 SEMA6A GPD1L KLF9 KIAA2013 CNBP TCF7L2 SNTB1 SLC30A3 NEB ZNF713 HMG20A RIN2 AKNAD1 FBXW8 SCD5 RPRM WDR36 TCEA3
ETFA CDH8 VWC2L ACADS MKRN2 LINC00113 PBX1 MMP16 PRMT2 SS18L2 SRPX SNRPD3 UBASH3B UBE2N APTX KLF17 LYRM2 APLF GLRX3 CACNB4 DPY19L2 SNX29 COL24A1 CTBP2 BTG2
DEXI H1-2 CHD7 CBLB CAPZA3 METAP2 POLR1B CCND1 PWP2 FHOD3 TCHP HSP90AA1 POLK DLAT MMP2 HSPG2 REEP1 MAGI1 MIR609 SNCA GATAD1 TLR10 TRIM9 THRB ABCD3
RPS24 INSYN2A PLEKHG3 TTC14 KIAA1755 RBM44 LARP4B VAMP2 SNAI1 CYP24A1 TNFAIP1 TMEM86B PLCL1 ZNF385D VPS13D MIR2053 FAM117B BEND6 TPST1 IRAG1 CRH KIF11 PRR5 GUSB TXNIP
SPRY1 C1QTNF7 FAM124B QKI ZC3H7B TULP1 CSNK1G2 SUSD1 ACTR3B BRD3OS PPP2R5B PLA2G4A MTDH SGMS1 TMEM201 EXT1 ZNF254 VN1R5 MIR326 NCOA3 RPLP0P2 E2F6 PRUNE2 FOXP2 TMEM229A
SNX5 MIR23B MIR622 PDZD2 EXTL1 CPA4 SNTG2 VWF LINC00207 BSG ZNF750 TMEM87B ZNF516 ORAI3 NEU3 TBC1D28 MIR585 MXRA7 PTPRD PIAS3 DNAJC19 EBF2 DDHD1 CLRN3 RIPK2
ZNF605 TBC1D5 ANO5 PRDM1 BICD2 IFNA14 ATOH8 OCLM GPC5 BBS9 CISD3 ANKRD30A PRSS36 LGALS1 NAIF1 TFAP2A LMX1B BCL7B TMEM74 MYLK DAGLB NRARP GTF3C2 MYO18B TENT5C
HACE1 PAQR5 LIFR SH3GL3 CP ABCA1 ZNF283 UFL1 SPRY2 AKAP5 TOMM22 TMEM72 TSEN15 SRD5A3 MRO DNAH2 WDR76 ZBTB43 ID2B TBC1D12 DUSP22 VAV3 DKK1 OSGIN1 HECW1
MLYCD PPIG KCNT1 NGF HIVEP3 MSH3 CPXM2 SNORA70E AHNAK2 SLC9A1 B3GAT1 WSB1 GBX2 DPYSL2 SLITRK6 TWIST1 KCNJ6 SCAMP2 DYNC2H1 SENP8 MMADHC TEF EMILIN1 ABHD17B DNASE1L3
SLC22A7 CTU1 KDM1A MIR1301 POLR3B CAT VCP PI16 IL1RAP TYRO3 TNIK JPX SYNPR ZBTB46 DDIT4 TFB2M HARS1 ZMYM5 MCHR1 THSD7B PHOX2A STX3 EVL YPEL3 CHST12
E2F7 ARL8B MTCH2 ACSM3 CNPY4 CTDSPL CDC27 GADD45A ARHGAP15 RGS17 AURKAP1 IGSF11 WIPF3 INSIG1 SDHAP1 ARAP2 ABCC8 TCEAL9 ZDHHC21 PTAR1 RAB42 NKD2 ZNF629 VAT1L CPN2
TSPAN9 PDE5A CCDC85A MIR641 ABCB4 SEMA4A HYAL3 FBXO46 PRKCB CCDC85B NUDT12 ERGIC1 TUT7 NYX RIBC2 CDC16 SEC61A1 HOXA9 BMPR2 APH1B NSUN7 BTBD16 MIMT1 RMND1 PRMT5
ABCC3 GNB3
